Organism: Homo sapiens
Source: miEAA, NPInter mature

microRNAs (17):
- hsa-miR-186-3p
- hsa-miR-548a-3p
- hsa-miR-4257
- hsa-miR-299-3p
- hsa-miR-223-3p
- hsa-miR-142-3p
- hsa-miR-136-3p
- hsa-miR-567
- hsa-miR-193b-3p
- hsa-miR-19b-1-5p
- hsa-miR-93-3p
- hsa-miR-568
- hsa-miR-137-3p
- hsa-miR-361-3p
- hsa-miR-548x-3p
- hsa-miR-297
- hsa-miR-19b-2-5p

microRNA set: QTRTD1
